Organism: Homo sapiens
Source: GTRD 20.06 (part 6 of 13)
Method: at least one ChIP-seq meta-cluster of the factor in the promoter, -1000 to +100 bp from the transcription start site

Bound genes, continued:
ENSG00000251461 ENSG00000251463 ENSG00000251467 ENSG00000251484 ENSG00000251485 ENSG00000251489 ENSG00000251495 ENSG00000251504 ENSG00000251508 ENSG00000251513 ENSG00000251516 ENSG00000251518 ENSG00000251520 ENSG00000251521 ENSG00000251526 ENSG00000251535 ENSG00000251537 ENSG00000251539 ENSG00000251549 ENSG00000251550 ENSG00000251552 ENSG00000251569 ENSG00000251572 ENSG00000251584 ENSG00000251604
ENSG00000251605 ENSG00000251614 ENSG00000251630 ENSG00000251635 ENSG00000251638 ENSG00000251670 ENSG00000251675 ENSG00000251680 ENSG00000251685 ENSG00000251715 ENSG00000251730 ENSG00000251735 ENSG00000251822 ENSG00000251940 ENSG00000251999 ENSG00000252011 ENSG00000252045 ENSG00000252139 ENSG00000252190 ENSG00000252192 ENSG00000252200 ENSG00000252211 ENSG00000252296 ENSG00000252408 ENSG00000252409
ENSG00000252410 ENSG00000252425 ENSG00000252461 ENSG00000252473 ENSG00000252569 ENSG00000252580 ENSG00000252690 ENSG00000252787 ENSG00000252824 ENSG00000252839 ENSG00000252850 ENSG00000253047 ENSG00000253067 ENSG00000253072 ENSG00000253086 ENSG00000253100 ENSG00000253102 ENSG00000253105 ENSG00000253111 ENSG00000253125 ENSG00000253133 ENSG00000253172 ENSG00000253173 ENSG00000253178 ENSG00000253180
ENSG00000253186 ENSG00000253195 ENSG00000253196 ENSG00000253216 ENSG00000253217 ENSG00000253224 ENSG00000253226 ENSG00000253227 ENSG00000253228 ENSG00000253234 ENSG00000253237 ENSG00000253244 ENSG00000253257 ENSG00000253266 ENSG00000253269 ENSG00000253273 ENSG00000253294 ENSG00000253299 ENSG00000253319 ENSG00000253320 ENSG00000253329 ENSG00000253330 ENSG00000253335 ENSG00000253346 ENSG00000253348
ENSG00000253355 ENSG00000253362 ENSG00000253374 ENSG00000253379 ENSG00000253383 ENSG00000253385 ENSG00000253390 ENSG00000253394 ENSG00000253395 ENSG00000253396 ENSG00000253410 ENSG00000253413 ENSG00000253415 ENSG00000253421 ENSG00000253422 ENSG00000253428 ENSG00000253434 ENSG00000253439 ENSG00000253445 ENSG00000253454 ENSG00000253455 ENSG00000253460 ENSG00000253477 ENSG00000253483 ENSG00000253496
ENSG00000253512 ENSG00000253520 ENSG00000253528 ENSG00000253535 ENSG00000253536 ENSG00000253541 ENSG00000253543 ENSG00000253549 ENSG00000253552 ENSG00000253553 ENSG00000253555 ENSG00000253582 ENSG00000253590 ENSG00000253603 ENSG00000253605 ENSG00000253606 ENSG00000253617 ENSG00000253618 ENSG00000253623 ENSG00000253630 ENSG00000253633 ENSG00000253639 ENSG00000253653 ENSG00000253665 ENSG00000253666
ENSG00000253669 ENSG00000253677 ENSG00000253680 ENSG00000253683 ENSG00000253688 ENSG00000253691 ENSG00000253695 ENSG00000253702 ENSG00000253720 ENSG00000253723 ENSG00000253755 ENSG00000253771 ENSG00000253778 ENSG00000253779 ENSG00000253784 ENSG00000253799 ENSG00000253810 ENSG00000253817 ENSG00000253819 ENSG00000253822 ENSG00000253823 ENSG00000253840 ENSG00000253852 ENSG00000253853 ENSG00000253865
ENSG00000253874 ENSG00000253875 ENSG00000253879 ENSG00000253882 ENSG00000253885 ENSG00000253887 ENSG00000253889 ENSG00000253893 ENSG00000253894 ENSG00000253917 ENSG00000253919 ENSG00000253920 ENSG00000253921 ENSG00000253929 ENSG00000253945 ENSG00000253954 ENSG00000253961 ENSG00000253963 ENSG00000253968 ENSG00000253971 ENSG00000253978 ENSG00000253981 ENSG00000254002 ENSG00000254010 ENSG00000254013
ENSG00000254027 ENSG00000254037 ENSG00000254042 ENSG00000254054 ENSG00000254064 ENSG00000254065 ENSG00000254066 ENSG00000254067 ENSG00000254080 ENSG00000254086 ENSG00000254091 ENSG00000254100 ENSG00000254104 ENSG00000254105 ENSG00000254112 ENSG00000254114 ENSG00000254119 ENSG00000254120 ENSG00000254124 ENSG00000254127 ENSG00000254140 ENSG00000254151 ENSG00000254170 ENSG00000254178 ENSG00000254182
ENSG00000254190 ENSG00000254192 ENSG00000254197 ENSG00000254198 ENSG00000254212 ENSG00000254213 ENSG00000254215 ENSG00000254223 ENSG00000254225 ENSG00000254233 ENSG00000254244 ENSG00000254271 ENSG00000254273 ENSG00000254275 ENSG00000254279 ENSG00000254286 ENSG00000254287 ENSG00000254294 ENSG00000254308 ENSG00000254309 ENSG00000254314 ENSG00000254320 ENSG00000254328 ENSG00000254331 ENSG00000254332
ENSG00000254333 ENSG00000254348 ENSG00000254352 ENSG00000254363 ENSG00000254367 ENSG00000254388 ENSG00000254406 ENSG00000254428 ENSG00000254447 ENSG00000254449 ENSG00000254453 ENSG00000254454 ENSG00000254455 ENSG00000254457 ENSG00000254465 ENSG00000254467 ENSG00000254479 ENSG00000254481 ENSG00000254483 ENSG00000254500 ENSG00000254502 ENSG00000254509 ENSG00000254512 ENSG00000254518 ENSG00000254536
ENSG00000254547 ENSG00000254552 ENSG00000254553 ENSG00000254554 ENSG00000254555 ENSG00000254582 ENSG00000254583 ENSG00000254590 ENSG00000254593 ENSG00000254594 ENSG00000254601 ENSG00000254607 ENSG00000254610 ENSG00000254616 ENSG00000254618 ENSG00000254621 ENSG00000254633 ENSG00000254635 ENSG00000254638 ENSG00000254670 ENSG00000254673 ENSG00000254678 ENSG00000254680 ENSG00000254687 ENSG00000254692
ENSG00000254696 ENSG00000254699 ENSG00000254702 ENSG00000254706 ENSG00000254708 ENSG00000254719 ENSG00000254722 ENSG00000254727 ENSG00000254732 ENSG00000254733 ENSG00000254735 ENSG00000254760 ENSG00000254762 ENSG00000254771 ENSG00000254779 ENSG00000254780 ENSG00000254791 ENSG00000254798 ENSG00000254811 ENSG00000254812 ENSG00000254819 ENSG00000254829 ENSG00000254842 ENSG00000254843 ENSG00000254854
ENSG00000254860 ENSG00000254871 ENSG00000254883 ENSG00000254884 ENSG00000254887 ENSG00000254892 ENSG00000254893 ENSG00000254906 ENSG00000254929 ENSG00000254935 ENSG00000254944 ENSG00000254949 ENSG00000254952 ENSG00000254966 ENSG00000254974 ENSG00000254979 ENSG00000254984 ENSG00000254985 ENSG00000254988 ENSG00000254992 ENSG00000255000 ENSG00000255003 ENSG00000255014 ENSG00000255016 ENSG00000255027
ENSG00000255039 ENSG00000255045 ENSG00000255050 ENSG00000255051 ENSG00000255052 ENSG00000255054 ENSG00000255057 ENSG00000255059 ENSG00000255063 ENSG00000255073 ENSG00000255074 ENSG00000255085 ENSG00000255093 ENSG00000255104 ENSG00000255105 ENSG00000255115 ENSG00000255121 ENSG00000255122 ENSG00000255136 ENSG00000255138 ENSG00000255139 ENSG00000255141 ENSG00000255144 ENSG00000255145 ENSG00000255146
ENSG00000255147 ENSG00000255149 ENSG00000255155 ENSG00000255159 ENSG00000255162 ENSG00000255166 ENSG00000255169 ENSG00000255174 ENSG00000255182 ENSG00000255193 ENSG00000255198 ENSG00000255200 ENSG00000255204 ENSG00000255213 ENSG00000255230 ENSG00000255232 ENSG00000255234 ENSG00000255236 ENSG00000255239 ENSG00000255254 ENSG00000255257 ENSG00000255267 ENSG00000255270 ENSG00000255280 ENSG00000255286
ENSG00000255292 ENSG00000255308 ENSG00000255309 ENSG00000255326 ENSG00000255330 ENSG00000255331 ENSG00000255339 ENSG00000255342 ENSG00000255347 ENSG00000255354 ENSG00000255356 ENSG00000255365 ENSG00000255369 ENSG00000255371 ENSG00000255377 ENSG00000255397 ENSG00000255400 ENSG00000255401 ENSG00000255409 ENSG00000255418 ENSG00000255422 ENSG00000255427 ENSG00000255430 ENSG00000255432 ENSG00000255439
ENSG00000255443 ENSG00000255463 ENSG00000255465 ENSG00000255471 ENSG00000255497 ENSG00000255507 ENSG00000255508 ENSG00000255513 ENSG00000255515 ENSG00000255517 ENSG00000255518 ENSG00000255530 ENSG00000255533 ENSG00000255539 ENSG00000255541 ENSG00000255546 ENSG00000255551 ENSG00000255568 ENSG00000255581 ENSG00000255583 ENSG00000255585 ENSG00000255595 ENSG00000255606 ENSG00000255641 ENSG00000255642
ENSG00000255663 ENSG00000255666 ENSG00000255669 ENSG00000255679 ENSG00000255703 ENSG00000255704 ENSG00000255710 ENSG00000255723 ENSG00000255725 ENSG00000255726 ENSG00000255730 ENSG00000255734 ENSG00000255776 ENSG00000255780 ENSG00000255790 ENSG00000255807 ENSG00000255819 ENSG00000255823 ENSG00000255835 ENSG00000255838 ENSG00000255864 ENSG00000255872 ENSG00000255885 ENSG00000255899 ENSG00000255909
ENSG00000255910 ENSG00000255916 ENSG00000255921 ENSG00000255958 ENSG00000255965 ENSG00000255966 ENSG00000255968 ENSG00000255983 ENSG00000255992 ENSG00000255995 ENSG00000256007 ENSG00000256028 ENSG00000256030 ENSG00000256035 ENSG00000256044 ENSG00000256073 ENSG00000256077 ENSG00000256083 ENSG00000256098 ENSG00000256100 ENSG00000256128 ENSG00000256148 ENSG00000256151 ENSG00000256155 ENSG00000256164
ENSG00000256167 ENSG00000256171 ENSG00000256176 ENSG00000256206 ENSG00000256209 ENSG00000256211 ENSG00000256221 ENSG00000256237 ENSG00000256248 ENSG00000256271 ENSG00000256276 ENSG00000256311 ENSG00000256342 ENSG00000256346 ENSG00000256349 ENSG00000256356 ENSG00000256361 ENSG00000256371 ENSG00000256372 ENSG00000256377 ENSG00000256378 ENSG00000256393 ENSG00000256407 ENSG00000256448 ENSG00000256450
ENSG00000256464 ENSG00000256500 ENSG00000256514 ENSG00000256552 ENSG00000256557 ENSG00000256566 ENSG00000256591 ENSG00000256594 ENSG00000256615 ENSG00000256627 ENSG00000256632 ENSG00000256633 ENSG00000256646 ENSG00000256672 ENSG00000256681 ENSG00000256704 ENSG00000256717 ENSG00000256720 ENSG00000256721 ENSG00000256725 ENSG00000256742 ENSG00000256748 ENSG00000256769 ENSG00000256779 ENSG00000256799
ENSG00000256803 ENSG00000256810 ENSG00000256825 ENSG00000256826 ENSG00000256827 ENSG00000256835 ENSG00000256837 ENSG00000256843 ENSG00000256844 ENSG00000256851 ENSG00000256861 ENSG00000256879 ENSG00000256892 ENSG00000256898 ENSG00000256902 ENSG00000256913 ENSG00000256917 ENSG00000256937 ENSG00000256948 ENSG00000256950 ENSG00000256953 ENSG00000256963 ENSG00000256966 ENSG00000256969 ENSG00000256972
ENSG00000256984 ENSG00000256987 ENSG00000257005 ENSG00000257048 ENSG00000257052 ENSG00000257060 ENSG00000257062 ENSG00000257065 ENSG00000257074 ENSG00000257078 ENSG00000257094 ENSG00000257097 ENSG00000257119 ENSG00000257126 ENSG00000257129 ENSG00000257135 ENSG00000257137 ENSG00000257139 ENSG00000257146 ENSG00000257155 ENSG00000257159 ENSG00000257169 ENSG00000257195 ENSG00000257198 ENSG00000257199
ENSG00000257221 ENSG00000257225 ENSG00000257228 ENSG00000257252 ENSG00000257254 ENSG00000257275 ENSG00000257287 ENSG00000257288 ENSG00000257292 ENSG00000257302 ENSG00000257303 ENSG00000257319 ENSG00000257327 ENSG00000257336 ENSG00000257341 ENSG00000257342 ENSG00000257345 ENSG00000257350 ENSG00000257355 ENSG00000257360 ENSG00000257379 ENSG00000257389 ENSG00000257390 ENSG00000257402 ENSG00000257405
ENSG00000257415 ENSG00000257426 ENSG00000257433 ENSG00000257444 ENSG00000257464 ENSG00000257465 ENSG00000257477 ENSG00000257488 ENSG00000257489 ENSG00000257497 ENSG00000257503 ENSG00000257512 ENSG00000257526 ENSG00000257531 ENSG00000257545 ENSG00000257564 ENSG00000257569 ENSG00000257576 ENSG00000257580 ENSG00000257582 ENSG00000257599 ENSG00000257622 ENSG00000257624 ENSG00000257643 ENSG00000257649
ENSG00000257657 ENSG00000257658 ENSG00000257664 ENSG00000257666 ENSG00000257668 ENSG00000257674 ENSG00000257683 ENSG00000257687 ENSG00000257718 ENSG00000257730 ENSG00000257763 ENSG00000257767 ENSG00000257773 ENSG00000257777 ENSG00000257800 ENSG00000257802 ENSG00000257803 ENSG00000257808 ENSG00000257818 ENSG00000257820 ENSG00000257830 ENSG00000257839 ENSG00000257844 ENSG00000257847 ENSG00000257848
ENSG00000257852 ENSG00000257865 ENSG00000257878 ENSG00000257883 ENSG00000257894 ENSG00000257896 ENSG00000257897 ENSG00000257900 ENSG00000257920 ENSG00000257921 ENSG00000257924 ENSG00000257935 ENSG00000257941 ENSG00000257953 ENSG00000257954 ENSG00000257966 ENSG00000257976 ENSG00000257985 ENSG00000257991 ENSG00000258010 ENSG00000258012 ENSG00000258017 ENSG00000258033 ENSG00000258038 ENSG00000258048
ENSG00000258051 ENSG00000258071 ENSG00000258072 ENSG00000258074 ENSG00000258077 ENSG00000258082 ENSG00000258086 ENSG00000258090 ENSG00000258101 ENSG00000258111 ENSG00000258114 ENSG00000258120 ENSG00000258125 ENSG00000258128 ENSG00000258148 ENSG00000258159 ENSG00000258175 ENSG00000258179 ENSG00000258184 ENSG00000258186 ENSG00000258197 ENSG00000258212 ENSG00000258224 ENSG00000258230 ENSG00000258233
ENSG00000258251 ENSG00000258253 ENSG00000258256 ENSG00000258271 ENSG00000258282 ENSG00000258284 ENSG00000258285 ENSG00000258288 ENSG00000258290 ENSG00000258300 ENSG00000258301 ENSG00000258304 ENSG00000258311 ENSG00000258325 ENSG00000258332 ENSG00000258352 ENSG00000258357 ENSG00000258359 ENSG00000258373 ENSG00000258376 ENSG00000258380 ENSG00000258384 ENSG00000258387 ENSG00000258401 ENSG00000258402
ENSG00000258404 ENSG00000258411 ENSG00000258417 ENSG00000258425 ENSG00000258445 ENSG00000258446 ENSG00000258457 ENSG00000258462 ENSG00000258463 ENSG00000258465 ENSG00000258466 ENSG00000258469 ENSG00000258474 ENSG00000258476 ENSG00000258485 ENSG00000258493 ENSG00000258500 ENSG00000258503 ENSG00000258504 ENSG00000258507 ENSG00000258509 ENSG00000258511 ENSG00000258513 ENSG00000258529 ENSG00000258531
ENSG00000258537 ENSG00000258539 ENSG00000258542 ENSG00000258544 ENSG00000258549 ENSG00000258560 ENSG00000258565 ENSG00000258566 ENSG00000258568 ENSG00000258569 ENSG00000258570 ENSG00000258571 ENSG00000258582 ENSG00000258590 ENSG00000258591 ENSG00000258595 ENSG00000258599 ENSG00000258605 ENSG00000258608 ENSG00000258611 ENSG00000258620 ENSG00000258623 ENSG00000258626 ENSG00000258629 ENSG00000258633
ENSG00000258636 ENSG00000258647 ENSG00000258648 ENSG00000258653 ENSG00000258655 ENSG00000258656 ENSG00000258657 ENSG00000258658 ENSG00000258665 ENSG00000258666 ENSG00000258668 ENSG00000258671 ENSG00000258674 ENSG00000258675 ENSG00000258677 ENSG00000258685 ENSG00000258689 ENSG00000258690 ENSG00000258691 ENSG00000258694 ENSG00000258704 ENSG00000258711 ENSG00000258718 ENSG00000258728 ENSG00000258734
ENSG00000258740 ENSG00000258741 ENSG00000258743 ENSG00000258748 ENSG00000258752 ENSG00000258754 ENSG00000258759 ENSG00000258769 ENSG00000258773 ENSG00000258776 ENSG00000258777 ENSG00000258782 ENSG00000258788 ENSG00000258790 ENSG00000258793 ENSG00000258802 ENSG00000258810 ENSG00000258813 ENSG00000258825 ENSG00000258826 ENSG00000258829 ENSG00000258854 ENSG00000258856 ENSG00000258870 ENSG00000258881
ENSG00000258886 ENSG00000258892 ENSG00000258895 ENSG00000258896 ENSG00000258897 ENSG00000258900 ENSG00000258901 ENSG00000258915 ENSG00000258917 ENSG00000258924 ENSG00000258941 ENSG00000258948 ENSG00000258955 ENSG00000258957 ENSG00000258964 ENSG00000258967 ENSG00000258968 ENSG00000258971 ENSG00000258981 ENSG00000258982 ENSG00000258989 ENSG00000258993 ENSG00000258996 ENSG00000258998 ENSG00000258999
ENSG00000259003 ENSG00000259010 ENSG00000259020 ENSG00000259021 ENSG00000259022 ENSG00000259023 ENSG00000259035 ENSG00000259051 ENSG00000259053 ENSG00000259054 ENSG00000259059 ENSG00000259060 ENSG00000259066 ENSG00000259068 ENSG00000259080 ENSG00000259084 ENSG00000259086 ENSG00000259088 ENSG00000259094 ENSG00000259096 ENSG00000259099 ENSG00000259106 ENSG00000259115 ENSG00000259121 ENSG00000259130
ENSG00000259132 ENSG00000259136 ENSG00000259137 ENSG00000259140 ENSG00000259144 ENSG00000259155 ENSG00000259157 ENSG00000259161 ENSG00000259162 ENSG00000259164 ENSG00000259171 ENSG00000259191 ENSG00000259196 ENSG00000259205 ENSG00000259215 ENSG00000259217 ENSG00000259228 ENSG00000259235 ENSG00000259238 ENSG00000259241 ENSG00000259242 ENSG00000259246 ENSG00000259251 ENSG00000259265 ENSG00000259269
ENSG00000259273 ENSG00000259275 ENSG00000259279 ENSG00000259280 ENSG00000259285 ENSG00000259286 ENSG00000259288 ENSG00000259300 ENSG00000259315 ENSG00000259316 ENSG00000259317 ENSG00000259319 ENSG00000259320 ENSG00000259322 ENSG00000259334 ENSG00000259337 ENSG00000259338 ENSG00000259339 ENSG00000259341 ENSG00000259347 ENSG00000259348 ENSG00000259349 ENSG00000259350 ENSG00000259353 ENSG00000259354
ENSG00000259357 ENSG00000259358 ENSG00000259363 ENSG00000259367 ENSG00000259370 ENSG00000259372 ENSG00000259375 ENSG00000259378 ENSG00000259380 ENSG00000259381 ENSG00000259393 ENSG00000259397 ENSG00000259404 ENSG00000259405 ENSG00000259409 ENSG00000259413 ENSG00000259421 ENSG00000259424 ENSG00000259425 ENSG00000259430 ENSG00000259433 ENSG00000259434 ENSG00000259441 ENSG00000259452 ENSG00000259457
ENSG00000259459 ENSG00000259461 ENSG00000259466 ENSG00000259467 ENSG00000259474 ENSG00000259475 ENSG00000259477 ENSG00000259489 ENSG00000259493 ENSG00000259498 ENSG00000259500 ENSG00000259505 ENSG00000259513 ENSG00000259515 ENSG00000259521 ENSG00000259522 ENSG00000259531 ENSG00000259544 ENSG00000259545 ENSG00000259557 ENSG00000259560 ENSG00000259562 ENSG00000259564 ENSG00000259565 ENSG00000259572
ENSG00000259577 ENSG00000259579 ENSG00000259580 ENSG00000259581 ENSG00000259585 ENSG00000259589 ENSG00000259591 ENSG00000259592 ENSG00000259595 ENSG00000259602 ENSG00000259621 ENSG00000259630 ENSG00000259632 ENSG00000259635 ENSG00000259641 ENSG00000259642 ENSG00000259652 ENSG00000259655 ENSG00000259657 ENSG00000259661 ENSG00000259669 ENSG00000259675 ENSG00000259685 ENSG00000259687 ENSG00000259699
ENSG00000259700 ENSG00000259702 ENSG00000259709 ENSG00000259712 ENSG00000259717 ENSG00000259720 ENSG00000259725 ENSG00000259738 ENSG00000259742 ENSG00000259753 ENSG00000259755 ENSG00000259781 ENSG00000259784 ENSG00000259786 ENSG00000259788 ENSG00000259799 ENSG00000259821 ENSG00000259826 ENSG00000259827 ENSG00000259843 ENSG00000259848 ENSG00000259863 ENSG00000259864 ENSG00000259867 ENSG00000259869
ENSG00000259874 ENSG00000259899 ENSG00000259905 ENSG00000259917 ENSG00000259918 ENSG00000259925 ENSG00000259929 ENSG00000259943 ENSG00000259950 ENSG00000259953 ENSG00000259983 ENSG00000259984 ENSG00000260000 ENSG00000260005 ENSG00000260007 ENSG00000260014 ENSG00000260018 ENSG00000260033 ENSG00000260036 ENSG00000260037 ENSG00000260057 ENSG00000260081 ENSG00000260087 ENSG00000260092 ENSG00000260093
ENSG00000260101 ENSG00000260103 ENSG00000260112 ENSG00000260123 ENSG00000260148 ENSG00000260156 ENSG00000260159 ENSG00000260165 ENSG00000260170 ENSG00000260173 ENSG00000260184 ENSG00000260188 ENSG00000260209 ENSG00000260213 ENSG00000260219 ENSG00000260233 ENSG00000260249 ENSG00000260265 ENSG00000260269 ENSG00000260271 ENSG00000260272 ENSG00000260274 ENSG00000260275 ENSG00000260281 ENSG00000260282
ENSG00000260285 ENSG00000260338 ENSG00000260340 ENSG00000260341 ENSG00000260342 ENSG00000260347 ENSG00000260352 ENSG00000260357 ENSG00000260382 ENSG00000260395 ENSG00000260403 ENSG00000260404 ENSG00000260411 ENSG00000260420 ENSG00000260430 ENSG00000260441 ENSG00000260443 ENSG00000260450 ENSG00000260455 ENSG00000260459 ENSG00000260469 ENSG00000260475 ENSG00000260479 ENSG00000260483 ENSG00000260488
ENSG00000260493 ENSG00000260498 ENSG00000260519 ENSG00000260521 ENSG00000260526 ENSG00000260537 ENSG00000260549 ENSG00000260565 ENSG00000260571 ENSG00000260572 ENSG00000260584 ENSG00000260602 ENSG00000260608 ENSG00000260622 ENSG00000260624 ENSG00000260641 ENSG00000260643 ENSG00000260657 ENSG00000260658 ENSG00000260661 ENSG00000260664 ENSG00000260668 ENSG00000260669 ENSG00000260678 ENSG00000260680
ENSG00000260687 ENSG00000260688 ENSG00000260702 ENSG00000260714 ENSG00000260729 ENSG00000260735 ENSG00000260742 ENSG00000260746 ENSG00000260764 ENSG00000260774 ENSG00000260776 ENSG00000260778 ENSG00000260803 ENSG00000260806 ENSG00000260815 ENSG00000260828 ENSG00000260836 ENSG00000260837 ENSG00000260851 ENSG00000260861 ENSG00000260870 ENSG00000260874 ENSG00000260877 ENSG00000260887 ENSG00000260889
ENSG00000260892 ENSG00000260899 ENSG00000260908 ENSG00000260910 ENSG00000260914 ENSG00000260923 ENSG00000260924 ENSG00000260927 ENSG00000260976 ENSG00000260984 ENSG00000260991 ENSG00000260992 ENSG00000261002 ENSG00000261029 ENSG00000261054 ENSG00000261056 ENSG00000261067 ENSG00000261071 ENSG00000261072 ENSG00000261080 ENSG00000261084 ENSG00000261092 ENSG00000261130 ENSG00000261147 ENSG00000261197
ENSG00000261199 ENSG00000261202 ENSG00000261220 ENSG00000261226 ENSG00000261227 ENSG00000261232 ENSG00000261235 ENSG00000261239 ENSG00000261242 ENSG00000261265 ENSG00000261295 ENSG00000261299 ENSG00000261303 ENSG00000261304 ENSG00000261313 ENSG00000261326 ENSG00000261332 ENSG00000261333 ENSG00000261348 ENSG00000261349 ENSG00000261369 ENSG00000261416 ENSG00000261420 ENSG00000261423 ENSG00000261424
ENSG00000261427 ENSG00000261429 ENSG00000261431 ENSG00000261437 ENSG00000261439 ENSG00000261448 ENSG00000261453 ENSG00000261457 ENSG00000261459 ENSG00000261471 ENSG00000261475 ENSG00000261485 ENSG00000261514 ENSG00000261549 ENSG00000261553 ENSG00000261574 ENSG00000261575 ENSG00000261582 ENSG00000261595 ENSG00000261611 ENSG00000261612 ENSG00000261614 ENSG00000261617 ENSG00000261635 ENSG00000261637
ENSG00000261645 ENSG00000261647 ENSG00000261666 ENSG00000261691 ENSG00000261702 ENSG00000261708 ENSG00000261717 ENSG00000261725 ENSG00000261730 ENSG00000261759 ENSG00000261761 ENSG00000261778 ENSG00000261804 ENSG00000261810 ENSG00000261821 ENSG00000261831 ENSG00000261832 ENSG00000261863 ENSG00000261864 ENSG00000261882 ENSG00000261884 ENSG00000261886 ENSG00000262001 ENSG00000262067 ENSG00000262097
ENSG00000262099 ENSG00000262106 ENSG00000262120 ENSG00000262133 ENSG00000262140 ENSG00000262141 ENSG00000262147 ENSG00000262222 ENSG00000262302 ENSG00000262304 ENSG00000262384 ENSG00000262400 ENSG00000262420 ENSG00000262481 ENSG00000262488 ENSG00000262518 ENSG00000262519 ENSG00000262539 ENSG00000262560 ENSG00000262583 ENSG00000262587 ENSG00000262619 ENSG00000262633 ENSG00000262636 ENSG00000262651
ENSG00000262660 ENSG00000262670 ENSG00000262681 ENSG00000262691 ENSG00000262703 ENSG00000262728 ENSG00000262810 ENSG00000262818 ENSG00000262879 ENSG00000262898 ENSG00000262903 ENSG00000262920 ENSG00000262950 ENSG00000262953 ENSG00000262959 ENSG00000262962 ENSG00000262990 ENSG00000263013 ENSG00000263020 ENSG00000263063 ENSG00000263082 ENSG00000263125 ENSG00000263126 ENSG00000263212 ENSG00000263219
ENSG00000263237 ENSG00000263293 ENSG00000263300 ENSG00000263307 ENSG00000263312 ENSG00000263368 ENSG00000263370 ENSG00000263405 ENSG00000263453 ENSG00000263460 ENSG00000263482 ENSG00000263551 ENSG00000263585 ENSG00000263620 ENSG00000263627 ENSG00000263648 ENSG00000263682 ENSG00000263709 ENSG00000263731 ENSG00000263748 ENSG00000263749 ENSG00000263781 ENSG00000263798 ENSG00000263809 ENSG00000263829
ENSG00000263862 ENSG00000263870 ENSG00000263873 ENSG00000263884 ENSG00000263917 ENSG00000263934 ENSG00000263958 ENSG00000263963 ENSG00000264000 ENSG00000264029 ENSG00000264031 ENSG00000264057 ENSG00000264058 ENSG00000264066 ENSG00000264070 ENSG00000264093 ENSG00000264116 ENSG00000264138 ENSG00000264148 ENSG00000264164 ENSG00000264176 ENSG00000264179 ENSG00000264187 ENSG00000264189 ENSG00000264193
ENSG00000264216 ENSG00000264245 ENSG00000264281 ENSG00000264289 ENSG00000264300 ENSG00000264315 ENSG00000264340 ENSG00000264345 ENSG00000264350 ENSG00000264404 ENSG00000264443 ENSG00000264444 ENSG00000264458 ENSG00000264488 ENSG00000264538 ENSG00000264545 ENSG00000264564 ENSG00000264574 ENSG00000264575 ENSG00000264589 ENSG00000264644 ENSG00000264659 ENSG00000264663 ENSG00000264668 ENSG00000264714
ENSG00000264772 ENSG00000264834 ENSG00000264845 ENSG00000264860 ENSG00000264881 ENSG00000264907 ENSG00000264914 ENSG00000264920 ENSG00000264943 ENSG00000264970 ENSG00000265008 ENSG00000265028 ENSG00000265031 ENSG00000265041 ENSG00000265060 ENSG00000265099 ENSG00000265118 ENSG00000265136 ENSG00000265168 ENSG00000265179 ENSG00000265257 ENSG00000265261 ENSG00000265262 ENSG00000265293 ENSG00000265313
ENSG00000265316 ENSG00000265342 ENSG00000265356 ENSG00000265401 ENSG00000265428 ENSG00000265451 ENSG00000265453 ENSG00000265460 ENSG00000265469 ENSG00000265574 ENSG00000265690 ENSG00000265698 ENSG00000265743 ENSG00000265758 ENSG00000265798 ENSG00000265799 ENSG00000265815 ENSG00000265818 ENSG00000265833 ENSG00000265883 ENSG00000265888 ENSG00000265907 ENSG00000265934 ENSG00000265936 ENSG00000265946
ENSG00000266009 ENSG00000266013 ENSG00000266036 ENSG00000266086 ENSG00000266117 ENSG00000266120 ENSG00000266149 ENSG00000266155 ENSG00000266184 ENSG00000266188 ENSG00000266202 ENSG00000266208 ENSG00000266227 ENSG00000266236 ENSG00000266256 ENSG00000266282 ENSG00000266296 ENSG00000266302 ENSG00000266304 ENSG00000266312 ENSG00000266356 ENSG00000266373 ENSG00000266397 ENSG00000266416 ENSG00000266441
ENSG00000266473 ENSG00000266486 ENSG00000266501 ENSG00000266520 ENSG00000266527 ENSG00000266535 ENSG00000266549 ENSG00000266575 ENSG00000266604 ENSG00000266673 ENSG00000266707 ENSG00000266708 ENSG00000266774 ENSG00000266794 ENSG00000266824 ENSG00000266844 ENSG00000266865 ENSG00000266885 ENSG00000266891 ENSG00000266904 ENSG00000266905 ENSG00000266907 ENSG00000266910 ENSG00000266913 ENSG00000266918
ENSG00000266929 ENSG00000266933 ENSG00000266946 ENSG00000266950 ENSG00000266955 ENSG00000266959 ENSG00000266960 ENSG00000266969 ENSG00000266978 ENSG00000266984 ENSG00000266988 ENSG00000266997 ENSG00000267001 ENSG00000267002 ENSG00000267022 ENSG00000267032 ENSG00000267036 ENSG00000267047 ENSG00000267059 ENSG00000267063 ENSG00000267082 ENSG00000267084 ENSG00000267088 ENSG00000267101 ENSG00000267102
ENSG00000267110 ENSG00000267113 ENSG00000267120 ENSG00000267121 ENSG00000267125 ENSG00000267129 ENSG00000267135 ENSG00000267140 ENSG00000267142 ENSG00000267144 ENSG00000267146 ENSG00000267147 ENSG00000267150 ENSG00000267153 ENSG00000267166 ENSG00000267168 ENSG00000267173 ENSG00000267174 ENSG00000267179 ENSG00000267180 ENSG00000267184 ENSG00000267188 ENSG00000267191 ENSG00000267194 ENSG00000267199
ENSG00000267220 ENSG00000267228 ENSG00000267239 ENSG00000267261 ENSG00000267265 ENSG00000267268 ENSG00000267269 ENSG00000267278 ENSG00000267280 ENSG00000267282 ENSG00000267287 ENSG00000267292 ENSG00000267299 ENSG00000267303 ENSG00000267312 ENSG00000267314 ENSG00000267319 ENSG00000267321 ENSG00000267322 ENSG00000267325 ENSG00000267333 ENSG00000267334 ENSG00000267335 ENSG00000267336 ENSG00000267340
ENSG00000267348 ENSG00000267352 ENSG00000267360 ENSG00000267375 ENSG00000267376 ENSG00000267383 ENSG00000267385 ENSG00000267395 ENSG00000267396 ENSG00000267398 ENSG00000267402 ENSG00000267404 ENSG00000267408 ENSG00000267409 ENSG00000267416 ENSG00000267418 ENSG00000267422 ENSG00000267426 ENSG00000267432 ENSG00000267436 ENSG00000267446 ENSG00000267452 ENSG00000267456 ENSG00000267475 ENSG00000267477

Factor: GATA2 (GATA binding protein 2)
